Curated gene-disease associations, DisGeNET
Organism: Homo sapiens

DYSTONIA 26, MYOCLONIC: KCTD17
DYSTONIA 27: COL6A3
DYSTONIA 28, CHILDHOOD-ONSET: KMT2B
DYSTONIA 4, TORSION, AUTOSOMAL DOMINANT (disorder): TUBB4A
DYSTONIA 7, TORSION (disorder): CIZ1
DYSTONIA, CHILDHOOD-ONSET, WITH OPTIC ATROPHY AND BASAL GANGLIA ABNORMALITIES: MECR
DYSTONIA, DOPA-RESPONSIVE, WITH OR WITHOUT HYPERPHENYLALANINEMIA, AUTOSOMAL RECESSIVE (disorder): TH
Dandy-Walker Syndrome, Familial: FOXC1
De Barsy syndrome: ALDH18A1
De La Chapelle Dysplasia: SLC26A2
De Sanctis-Cacchione syndrome: ERCC6
De Vaal's syndrome: AK2
Deafness (in some patients): ACTG1
Deafness enamel hypoplasia nail defects: PEX1, PEX6, PEX26
Deafness, Autosomal Dominant 10: EYA4
Deafness, Autosomal Dominant 11: MYO7A
Deafness, Autosomal Dominant 12: TECTA
Deafness, Autosomal Dominant 13: COL11A2
Deafness, Autosomal Dominant 15: POU4F3
Deafness, Autosomal Dominant 20: ACTG1
Deafness, Autosomal Dominant 28: GRHL2
Deafness, Autosomal Dominant 2A: KCNQ4
Deafness, Autosomal Dominant 2B: GJB3
Deafness, Autosomal Dominant 36: TMC1
Deafness, Autosomal Dominant 39, with Dentinogenesis Imperfecta 1: DSPP
Deafness, Autosomal Dominant 3B: GJB6
Deafness, Autosomal Dominant 4: MYH14
Deafness, Autosomal Dominant 44: CCDC50
Deafness, Autosomal Dominant 48: MYO1A
Deafness, Autosomal Dominant 9: COCH
Deafness, Autosomal Recessive 12: CDH23, ATP2B2
Deafness, Autosomal Recessive 16: STRC
Deafness, Autosomal Recessive 18: USH1C
Deafness, Autosomal Recessive 1b: GJB6
Deafness, Autosomal Recessive 21: TECTA
Deafness, Autosomal Recessive 22: OTOA
Deafness, Autosomal Recessive 23: PCDH15
Deafness, Autosomal Recessive 28: TRIOBP
Deafness, Autosomal Recessive 3: MYO15A
Deafness, Autosomal Recessive 30: MYO3A
